# Mapk3 (mitogen-activated protein kinase 3)

Organism: Mus musculus
Source: ChIP-Atlas target genes
Method: ChIP-seq peaks within 1 kb of the transcription start site, averaged over public experiments; at most 1,000 genes are listed

Genes ranked by mean peak score (734):
H4c14, Trim47, Clec12a, Arhgap30, Ccl3, Ms4a6b, Ifitm6, Ifit3b, Lilrb4b, C1qc, Fblim1, Fcrlb, Spag9, Ccl24, Hspa1l, Hspa1a, Cdt1, Mpp7, Slc38a7, Hjurp, A730008H23Rik, C3ar1, Cst3, Dmpk, Clec4a2,
Wfdc17, Asmt, Lair1, Tbxas1, Mtmr14, Lilrb4a, Atp1a3, Slc11a1, Uba7, Opa3, Kifc1, Phf11b, Lipn, Ist1, Gas7, Plek, Adgre1, Supt4a, Pilra, Paqr7, Zfp541, Hmgcl, Znrf1, Tmem229b, Akap10,
Slc45a4, Ticam1, Gas2l3, Klra2, Clec4a1, Irf2, Ankrd40, Dynlt2b, Ifi203, Timm13, Skap2, Ifi47, Mideas, Prkrip1, Tmigd1, Snx27, Faap100, Arid5a, Msr1, Dclre1c, Trim12a, Bcl2a1c, Cd300lf, Accs, P2ry6,
Slc17a5, Kbtbd7, E2f8, H2aj, Slc35b2, Picalm, Osgin1, Psmd8, Stxbp3, Scamp3, Dynlt2a2, Dynlt2a3, Ermardl2, Gbp7, Tcte3, Ermard, Dnmt3l, Pira6, Carm1, Hal, Cdk4, Rffl, Abcb8, Ralgds, Pilrb1,
Phf11a, Ifi211, Cd14, Soat2, Zfp623, Myl6b, Ddx41, Slc17a8, Scimp, Tmcc3, Slc39a13, H4c1, H3c1, Snrpc, Rdm1, Tmem150b, Or10aa1, Lims1, Zfp811, Plpp1, Pdxk, Krr1, Ap5s1, Tnfaip8l1, D16Ertd472e,
Ccnl1, Wdfy3, Nme1, Ptpn22, Gaa, St7, Gm7592, Erdr1x, Syf2, Hgf, Gtf2f1, H3c15, H3c14, H2ac18, Hes1, Gvin1, Gvin2, Hspa4, Sbno2, Aoah, H2ac19, Ermardl1, Ms4a6d, Arpin, Etfrf1,
Dnai7, Vps4b, Mapk3, Slc16a6, Arsg, H4c3, Fas, Ilf3, Rasgef1b, Vps29, Rad9b, Lgals9, Egln2, Gpr31b, Enthd1, Slc15a3, Polm, Dhx8, Lin54, Galm, Flot1, Faf2, Rpl28, Itgal, Arl6ip1,
Golga5, Eif4ebp1, Tarm1, Runx1, Ifnar1, Trem2, Tlr4, Nlrp1b, Gm5431, Synj1, Suco, Rhoh, Manbal, Vps26c, Tpt1, Slamf7, Nrde2, Clec4e, Neurl3, Mapk6, Ube2j2, Trim5, Rgs14, Pira7, Pira4,
Pira11, Mki67, Gm14548, Cyrib, Chid1, Creb5, Psmd3, Tapbp, Acaa1a, Neil1, Kctd11, Herpud2, Amz2, Ufl1, Pf4, Inpp5f, Gm13290, Gm13289, Gm13288, Gm13285, Prss22, Pip5k1c, Itgam, Tnfaip3, Nat9,
Cd40, Myl12a, Cox18, Csnk1g2, Sirpa, Echs1, Bcl2a1d, Slc39a1, Rabgef1, Nol11, Hps6, Cd63, Pip5kl1, Dhx34, Bank1, Dhx16, Ctse, Zswim7, Ttc19, Iqgap3, Dohh, Trim13, Pea15a, Pdrg1, Gtf2b,
Nab1, Lsr, Fam187b, Setx, Wdfy4, Tank, Paxx, Zfp672, Rnf31, Psme2, Chmp5, Cebpg, Bag1, Agtrap, Grap, Nfam1, Glmp, Eml6, Ctrc, Adrm1, Tmpo, Sirpb1b, Cd300ld3, Tmem41b, Spi1,
Sft2d1, Frmd4b, Clec7a, Ap5z1, Slc29a1, Rras, Ms4a7, Cd300lb, Ublcp1, Tnip3, Syt11, Smpd3, Arap1, Rgs18, Maz, Isy1, Il18bp, Hook2, Cfp, Tmem222, Spsb3, Ppp1r16a, Nubp2, Incenp, Prr5l,
Kif23, H4c12, Ferry3, Ccm2, Apobec3, Tsga10, Rara, H4c17, Fcgr1, Tmem198b, Pira1, Icam1, Dnajc14, Bbs5, Atg16l1, Tmem120a, Rnf149, Rbm6, Klk1b11, Khk, Camkk2, Ttc7, Trf, Rel, Hibch,
E4f1, Zfp35, Polr2j, Myg1, Ift46, Dnttip2, Atp8b4, Acot7, Pafah2, Nfkbie, Ndel1, Khdc4, Ift27, Rmc1, Ldlr, Cd300ld5, Cd300ld4, Tram1, Rpl41, Rnps1, Rapgef6, Nf2, Isoc1, Bcl2a1a, 9930111J21Rik2,
Nlrc4, Naa80, Hexim2, Tmx4, Tent5b, Pira2, Nlrp3, Fcgr4, Dhx58, Mgat4b, Eif2b5, Camp, Bag3, Psma4, Napa, Irgm2, C5ar2, Atg10, AY074887, Raph1, Prpf19, Polr2e, Get4, Exosc4, Aqr,
Vps18, Trappc1, Taf13, Naa35, Hspe1, Hspd1, Fpr1, Cntrob, Blvrb, Stk40, Snupn, Scrib, Sbk1, Ociad1, Mtrex, Mndal, Hpgds, Dhx29, Shcbp1, Mrps16, Men1, Lyrm7, Ikzf5, Hsd17b12, Hmgn2,
Eif3l, Acadsb, Marchf1, Clec4b1, Arl2, Tecpr2, Ppp2ca, Il1r1, Hcls1, Cinp, Rin3, Ric8a, Pirb, Phospho1, Mapkapk2, Gns, Foxp1, Fcrl1, Bet1l, Tcf3, Tbc1d1, Slc35e1, Rev1, Zfp764l1, Vps37b,
Slfn5, Ruvbl2, Rrm2b, Rab5if, Phb2, Gys1, Eeig2, Emg1, Dnajb12, D8Ertd738e, Clec4a4, Vmp1, Spag7, Pou2f1, Ms4a4a, Il6ra, Cep120, AB124611, Slc35a4, Rpl3, Polr3e, Mrpl52, Mrpl24, Krcc1, Ifrd2,
Atosb, Apbb3, Wdr5b, Slfn2, Shisa5, Sde2, Rpl11, Myd88, Lyl1, Zc3h13, Spen, Rasal2, Nudt4, Jak2, Gpatch4, Galk2, Ezr, Cops2, Bcl2a1b, Atp9b, Apoe, Ube2l6, Orai2, Mrpl28, Josd2,
Xpo6, Trpm2, Stk38, Smc6, Rpl24, Rnft1, Pofut1, Pnpla7, Plagl2, Pgghg, Noc2l, Mrpl41, Mrpl12, Man2c1, Hspb7, Gen1, Emp1, Cluh, BC029722, Trmt2a, Ranbp1, Ifi207, H4c11, 5031439G07Rik, Zfp398,
Rab11fip1, Mpc2, Gpn2, Diaph1, Dcaf6, Dbt, Relch, Pign, Tmt1a, Gusb, Cep112, Trpm7, Smad6, Plin3, Oxsm, Homer3, Fcer1g, Cry2, Cd2bp2, Tefm, Milr1, Fam162a, Dusp5, Cyren, Mix23,
Zfp574, Tpd52, Ptafr, Prickle4, H2bc12, H2ac12, Frs3, Denr, Alkbh7, Zfand5, Spty2d1, Nudt16l1, Med9, Got2, Dnajb1, Aebp2, Trappc9, Tbcd, Snx10, Naa40, Mt1, H4c6, Gatad2a, Dapk3, Aifm3,
Slc16a13, Clic4, Clcn3, C1qa, Zfp933, Rps27l, Rbks, Psma6, Myadm, Babam2, Prr14l, Prnp, Prn, Mief1, Ccp110, Ccdc62, Syk, Nop14, Grk4, Fzd7, Eif1, Xtbd1, Ndc80, Abhd11, Tssc4,
Itpr1, Mrpl11, Ccl12, Actn4, Srsf7, Nop2, Man1b1, Luc7l, Rnf24, Rab43, Polr2g, Pigm, Fcrl5, Dguok, Depdc5, Cd302, Unc13d, Tnfsf13b, Ptgr2, Parp2, Nvl, Icmt, Gtf3c6, Fermt3, Cep43,
Wrnip1, Lmbr1l, Irf9, Fam149b, Ecd, Akt2, Utp3, Tmem156, Slf2, Pld3, Pigf, Cript, Ccnt1, 2310022A10Rik, Zdhhc12, Or5v1, Ifit1bl2, Ifit1, Atosa, Drc8, Dnase2a, Dglucy, Casc3, Atrnl1, Tbc1d15,
Mfsd8, Ift22, Ifi204, Dhdds, Tfb2m, Pikfyve, Kdsr, Idh1, Cnst, Clec4a3, Bach1, Wdsub1, Ube2q1, Pds5b, Mdp1, Ltbr, Kmt5a, Capn10, Atp5po, Anks1, Slx1b, Rgl1, Prss21, Megf8, Dhrs9,
Bola2, Arpc5, Arid3b, Arap3, Anxa5, Abhd1, 1810062G17Rik, Lsm14b, Il3ra, Eps15l1, Prr14, N4bp2l1, Mars1, Bbs10, Nfyc, N4bp2, Klf3, Itprid2, Il23a, Copg1, Aph1a, Ube2d3, Riok3, Il1rn, Gpx1,
Emp3, Eif4a1, Zcwpw1, Tmed2, Tln1, Pla1a, Nup155, Mepce, Gramd1b, Creb3, Cops7a, Ptpn2, Fcgrt, Erich1, Cnot10, Zc3h18, Ugt1a6b, Mydgf, Helb, Map4k4, Fes, Anks3, Dnaaf8, S100a3, Rfesd,
6430548M08Rik, Sart1, Mrpl38, Fyco1, Prmt5, Mgst1, Cox7a1, Cox17, Ccl2, Sppl2a, Pik3cg, Ccdc134, Birc5, Zfp384, Sema4d, Nmt1, Cd53, Trmt1l, Tbc1d23, Swt1, Sec24c, Rundc1, Ptges3l, Cfl1, Rce1,
Opn3, Ggct, Map2k2, Pold3, Mvb12a, Usp34, Ddit3, Inpp5k, Mapk1
